Organism: Mus musculus
Source: miEAA, GO Annotations indirect mature

microRNAs (21):
- mmu-miR-1187
- mmu-miR-1198-5p
- mmu-miR-150-5p
- mmu-miR-297a-5p
- mmu-miR-297b-5p
- mmu-miR-297c-5p
- mmu-miR-30e-5p
- mmu-miR-345-3p
- mmu-miR-34b-5p
- mmu-miR-425-5p
- mmu-miR-466a-5p
- mmu-miR-466d-5p
- mmu-miR-466e-5p
- mmu-miR-466i-5p
- mmu-miR-466k
- mmu-miR-466l-5p
- mmu-miR-466p-5p
- mmu-miR-511-3p
- mmu-miR-541-5p
- mmu-miR-7b-5p
- mmu-miR-878-5p

microRNA set: G protein-coupled acetylcholine receptor signaling pathway (GO:0007213)
